# ZNF775 (zinc finger protein 775)

Organism: Homo sapiens
Source: ChEA3 tissue library, osteoblast
Content: genes co-expressed with the factor in samples of this tissue

Co-expressed genes (299):
PRR5, CHKB-CPT1B, SOCS1, ADGRA2, PGS1, CEBPB, ANO4, CHST7, LDB1, OBSL1, ISL2, LRRC14, SALL1, SIX5, TBKBP1, BMF, SLC26A6, IRS2, ATXN7L2, CFAP126, PTK2B, NIPAL4, TCIM, PISD, MTA1,
RP11-78F17.3, HOXC12, FOXF1, IRF2BPL, CAPN10, PRIMA1, LMTK3, SOD3, PCDH8P1, SLC5A2, SIM1, AGRN, GPRC5B, SH3BP2, COL7A1, TMEM79, TOP3B, AC234582.2, PTK7, F10, ALDH1A1, EPHB6, PAX3, TBX4, RIPOR3,
SLC10A6, SBNO2, MASP1, OSR2, ADH1B, AC114755.3, CRABP1, DAB1, OR13C2, S1PR3, TLE1, BHLHE22, REXO1L2P, CYP7B1, NYNRIN, TSPOAP1, ACVRL1, MEIS1, ZNF519P3, OTULINL, CIMAP1B, OLFM4, CEBPD, ZNF703, TBX5,
CHRDL1, APCDD1, CPT1B, OR7E4P, HOXC13, XPC, TNFAIP2, RASL11B, RAB3D, TWIST2, REPIN1, CLDN7, ECE1, RASL11A, GJD3, MAB21L1, YPEL4, ADAM33, MAOA, STAT5B, TMEM259, HLA-H, STK11, AEBP1, SORBS1,
CCDC102A, SLC22A17, BRINP2, TYMP, MAP3K12, HSD17B1P1, RPL36A-HNRNPH2, CAPN3, ADCY3, MAU2, SCRIB, FBLN1, CPSF1, SFRP1, SAA2-SAA4, TRANK1, CTC-260F20.3, FOXF2, ARHGEF25, ENGASE, ADH1A, LINC02572, IRAK3, ADM, PLEKHA6,
TMEM25, CLIC6, FBLN2, POR, MLLT6, ADHFE1, AVIL, LRRC24, MARCHF10, BICRA, TRIP10, HOXD13, RP3-509I19.1, PLEKHH3, BBC3, PGM5P4, STOM, JAK3, ARID3A, GLUL, TWIST1, UCN, GRK5, ZFPM1, MAMDC2,
ADGRD1, ZBTB16, CLDN23, PBX2, SIN3B, OBSCN, SLC12A9, SNX19P2, FRAS1, STRA6, NR2F6, OR7D4, CSF1, ZFP41, CTBP1, TNFSF13B, ADRA1B, MBL1P, TTTY25P, EIF4BP2, MIA-RAB4B, EDNRB, CORO6, DKK1, RP11-589F5.4,
SYPL2, AGAP3, CD7, GRAMD1A, CRTC1, NISCH, OPRL1, RGL3, ITPKC, ZNF444, RP11-574F21.3, TAF1C, PCED1A, LYPD3, HSPB3, RARRES1, ATG4B, SPRY1, TMT1A, SAA2, RP5-1022E24.6, LY75-CD302, ZFTRAF1, APOD, DENND2B,
CYBC1, GIGYF1, APBA3, GPR153, CNNM1, HDAC7, RBPMS, PCDH8, SOD2, COL27A1, PDK4, COL16A1, TNIP2, ROM1, CEL, C3, TBX3, HCG4P11, C1R, CHRM2, CD79B, PGM5, PIK3R1, TRABD, ACSS1,
SHOX2, MBL3P, HSD11B1, GRIN2D, CTD-2545G14.7, EEPD1, CDC42EP4, ZNRF2P1, EIF4A2P3, DPT, AR, RP4-725G10.3, TECPR2, ASTN1, RASL12, POU2AF3, SAFB2, JUND, METTL25B, JMJD7-PLA2G4B, CLU, FAM167B, CHST2, HEXD, GGT7,
MTMR9LP, TNS3, C1RL, SECTM1, FAM229A, BMP4, ATG16L2, AL078584.1, ECEL1P2, RP11-958N24.1, KHNYN, POM121L3P, SH2B1, EHD3, POM121L7P, TRIP6, DNASE1L2, RP11-111F16.2, ANKRD13D, WNT2, PDZK1IP1, KCNIP2, NYAP1, SHC3, FAM193B,
FZD2, ARRDC1, CACTIN, MIB2, PLA2G6, KLF15, TMEM140, IL15RA, XXBAC-BPG246D15.9, ZFP36, ISL1, TDRD10, CYP27A1, RGCC, CSPG4P5, CTU1, CTD-2576F9.1, MATN2, WEE1, HOXD12, AC018738.2, EBF4, SLC39A8, GLDN
